# Surgical Wound

Organism: Mus musculus
Source: Rat Genome Database disease ontology annotations
Evidence codes: IMP mutant phenotype; ISO sequence orthology

An incision made during a surgical procedure.

Genes annotated directly (4):
- Dll4 (delta like canonical Notch ligand 4): treatment, ISO PMID:34256844
- Fgf2 (fibroblast growth factor 2): ISO PMID:10947943
- Notch1 (notch 1): ameliorates, IMP PMID:30886104
- Pdgfb (platelet derived growth factor subunit B): ISO PMID:10947943

Identifier: DOID:9000713
Synonyms: Surgical Incision; Surgical Incisions; Surgical Wounds
Parent terms: is a Wounds and Injuries
